Organism: Rattus norvegicus
Source: miEAA, miRWalk GO mature

microRNAs (5):
rno-miR-1-3p, rno-miR-133b-3p, rno-miR-206-3p, rno-miR-320-3p, rno-miR-378a-3p

microRNA set: GO0031017 exocrine pancreas development
